Organism: Homo sapiens
Source: miEAA, miRPathDB GO Biological process mature

microRNAs (2):
- hsa-miR-34a-5p
- hsa-miR-29c-3p

microRNA set: syncytiotrophoblast cell differentiation involved in labyrinthine layer development
